Phenotype: dendrite morphology variant
Species: Caenorhabditis elegans
Database: WormBase phenotype annotations
Description: Animals display variations in the structure, organization of components, or spatial pattern of the neuronal extensions that carry afferent (incoming) action potentials towards the cell body, compared to that observed in control animals.
Identifier: WBPhenotype:0002647
Parent terms: is a neurite morphology variant
Child terms with annotated genes: dendrite length reduced (3); dendrite branching variant (24)

Genes whose perturbation gives this phenotype (7):
- cle-1 (Collagen alpha-1(XVIII) chain;Endostatin domain-containing protein;Fibronectin type-III domain-containing protein): (allele) WB:WBVar00054152
- irg-2 (Protein irg-2): (RNAi) WBPaper00043988
- dig-1 (Mesocentin): (allele) WBPaper00062064
- chdp-1 (Calponin homology domain-containing protein): (allele) WBPaper00064654
- K07E12.10: (allele) WBPaper00062064
- pcp-2 (Peptidase S28): (RNAi) WBPaper00043988
- F35F10.1 (PAW domain-containing protein): (RNAi) WBPaper00043988

Further genes annotated to more specific terms (23):
- acp-2 (ACid Phosphatase family)
- anr-29 (ncRNA)
- C13A2.7 (Methyltransf_11 domain-containing protein;Methyltransferase type 11 domain-containing protein)
- col-120 (Nematode cuticle collagen N-terminal domain-containing protein)
- col-159 (Nematode cuticle collagen N-terminal domain-containing protein)
- col-160 (Nematode cuticle collagen N-terminal domain-containing protein)
- dex-1 (Dendrite extension defective protein 1)
- dma-1 (LRRCT domain-containing protein)
- dpy-5 (Cuticle collagen dpy-5)
- dyf-7 (Protein dyf-7)
- E04F6.9 (Periplasmic protein)
- egl-46 (Transcription factor egl-46)
- F07H5.7 (Activin_recp domain-containing protein)
- hpo-30 (Clc-like protein)
- pals-27 (Protein containing ALS2cr12 (ALS2CR12) signature)
- pef-1 (Serine/threonine-protein phosphatase with EF-hands pef-1)
- phaf-1 (PHAF1 protein T01G9.2)
- T16G1.5 (CHK kinase-like domain-containing protein)
- T24F1.4 (EGF-like domain-containing protein)
- T24F1.7 (Small integral membrane protein 36)
- ZC443.2 (uncharacterized protein)
- ZK1290.10 (uncharacterized protein)
- ZK1290.14 (Ovule protein)
